Organism: Danio rerio
Source: FishEnrichr library Anatomy GeneRIF
Set type: genes linked to the term through PubMed papers that mention both

Genes (9):
fgf10a, fabp2, slc2a2, ghrl, crabp2a, ghsra, aldh1a3, crabp2b, aldh8a1

Gene list: intestinal bulb
